Organism: Homo sapiens
Source: Harmonizome dataset PFOCR Pathway Figure Associations 2024
Set type: pathway
Association: protein-pathway associations extracted from figures in published literature
Measurement: association by literature curation

Genes (9):
- RAD50 (RAD50 double strand break repair protein)
- DNA2 (DNA replication helicase/nuclease 2)
- LIG4 (DNA ligase 4)
- BLM (BLM RecQ like helicase)
- XRCC4 (X-ray repair cross complementing 4)
- MRE11 (MRE11 double strand break repair nuclease)
- ATR (ATR checkpoint kinase)
- RAD51 (RAD51 recombinase)
- EXO1 (exonuclease 1)

Gene set: PMC10473156__F3
DNA Damage Response-Associated Cell Cycle Re-Entry and Neuronal Senescence in Brain Aging and Alzheimer’s Disease (Pathway Figure Optical Character Recognition, )
Study: PMC10473156
Link: https://pfocr.wikipathways.org/figures/PMC10473156__F3.html
